fur KO iModulon
Escherichia coli K-12 MG1655, iModulonDB, dataset precise815

Category: Metal Homeostasis
Method: independent component analysis of an RNA expression compendium
Expression variance explained: 0.05%

Member genes:
- fur (b0683): DNA-binding transcriptional dual regulator Fur [Transcription]
- zntA (b3469): Zn(2(+))/Cd(2(+))/Pb(2(+)) exporting P-type ATPase [Inorganic ion transport and metabolism]
